Compound: mazindol
Species: Homo sapiens
Database: DrugCentral

Targets (5):
- HRH1 (histamine receptor H1): pKi 6.222; gpcr
- SIGMAR1 (sigma receptor chaperone 1): pIC50 6.63; membrane receptor
- SLC6A2 (solute carrier family 6 member 2): inhibitor; mechanism of action; pKd 9.3; transporter
- SLC6A3 (solute carrier family 6 member 3): inhibitor; mechanism of action; pKi 8; transporter
- SLC6A4 (solute carrier family 6 member 4): inhibitor; mechanism of action; pKi 7.3; transporter
